Organism: Mus musculus
Source: Gene Ontology annotations
Aspect: biological process
Evidence codes: IDA direct assay; IMP mutant phenotype

Genes annotated directly (2):
- Rtn4 (reticulon 4): involved in, IMP PMID:23625008
- Ucn2 (urocortin 2): involved in, IDA PMID:18308934

GO term: negative regulation of vasculogenesis
Any process that stops, prevents or reduces the frequency, rate or extent of vasculogenesis.
Identifier: GO:2001213
Synonyms: negative regulation of vascular morphogenesis
Parent terms: is a negative regulation of cell differentiation; is a regulation of vasculogenesis
Regulates: negatively regulates vasculogenesis
